abnormal visual cortex morphology
Mus musculus (genes given as human orthologs), Harmonizome dataset MPO Gene-Phenotype Associations

any structural anomaly of the area of the occipital cortex concerned with vision (Mammalian Phenotype Ontology, MP_0000805)

Link: http://www.informatics.jax.org/searches/Phat.cgi?id=MP:0000805
Set type: phenotype
Association: gene-phenotype associations from phenotyping studies of knockout mice
Measurement: association by various assays depending on phenotype

Genes (8):
ARHGAP33, LILRB3, BRAF, PPT1, GAD1, TENM2, TUBA1A, AP3B1
